# SPIC (Spi-C transcription factor)

Organism: Homo sapiens
Source: ChEA3 tissue library, skin
Content: genes co-expressed with the factor in samples of this tissue

Co-expressed genes (300):
RP11-93O17.1, SCGN, GM2AP1, REXO1L8P, AF228730.13, GPR6, VN1R34P, MTATP6P20, AKAIN1, POU4F3, IGLCOR22-2, RCC2P5, CTD-3187F8.12, CD5L, GRAMD4P1, RP11-272P10.3, RP11-478B11.2, RP11-49P4.7, TRBV25OR9-2, RCC2P3, INSM1, NSG2, KRT20, GEMIN8P3, TRBV24OR9-2,
DUSP5P2, PCP4, RPL5P16, RXFP3, KRTAP10-13P, C10orf120, LHX3, DNTT, HPCA, TP73, TSNAX-DISC1, MTND3P10, FMO8P, RP11-667M19.5, UNCX, NKX2-2, USH1C, RP11-352B15.5, NLRP9P1, ELAVL4, CTC-490E21.12, TMEM132E, GCNT1P2, GUSBP8, RIMBP2,
NHLH1, RP11-147B8.1, TMEM74, ENTPD8, LACTBL1, KCNH6, TLX3, AVIL, CTD-2012B7.1, CBFA2T3, UBE2MP1, CTC-447K7.1, ESRRG, GRIN3A, RP11-112J1.3, FOXN4, NRXN1, MYO15A, CIMIP2C, ATOH1, SLC6A3, YBX2P1, SYN2, CICP5, RP11-289I10.2,
USH2A, MTCL3, ACTL6B, XKR7, GFI1, RP11-463C8.4, CDK5R2, MYT1, DCX, ANKRD26P3, CHGA, RPSAP48, NEFM, TSSK1A, RP11-546B8.6, SEZ6L, BRD9P2, HEPACAM2, CRYBA2, KAAG1, ATP2B2, CHCHD2P9, KIF19, NEFL, NEUROD6,
BARHL1, CTC-457E21.4, GOLGA8UP, SEZ6, RP11-514O12.4, KCNQ4, RCC2P6, DCANP1, OR7E90P, RP11-38O23.4, RP5-875O13.7, OR5K2, PPIAP31, RP4-669B10.6, CLEC18C, RP11-701H24.9, ZSWIM5P1, GON4L, PLPPR1, DTX1, CD244, NDUFV3, HYAL6P, PRPH, RP5-837I24.1,
RP11-216M21.8, CSH1, CADM1, DIS3L2P1, CBFA2T2, RP11-456J20.1, KCNC1, SLC4A1, RP11-214K3.5, UNC79, APOOL, ISLR2, GFRA2, VDAC1P8, NTMT2, BTN3A2, BEST3, SYT13, PCDH11Y, AL021546.6, CCNL1, CFAP251, CHRNB2, CPLX1, RP13-122B23.9,
PCSK2, RBFOX1, SLIT1, AC016700.4, TMEM179, ASCL1, PAX2, FEM1A, ECEL1, DMRTB1, MLNR, RP11-530N7.2, SPPL2B, GNAO1, LGMNP1, RP11-104C4.6, HES6, IQSEC3, GADD45G, ADAM11, NRXN3, DACH2, RP11-467L19.11, RP11-384B12.3, DISP3,
ZNF859P, NCALD, BPIFB6, CBX3P9, CNR1, ANK1, COL9A2, TAFA1, ZNG1C, SLC9A3P2, FCGR2A, ACTG1P4, CACNA1B, PKDREJ, LRRC38, PHACTR1, SEMA3E, LY86, KMT5AP1, PPP3R2, DLK1, H4C8, CARMIL2, KCNK13, TRPM2,
MTCYBP21, GRIN1, SLITRK1, NOP56, RAB3IP, CDH23, CCAR1, RP1-34B20.21, HEPACAM, ONECUT2, SETP16, KCNJ2, FAM184B, MGAT4A, DACH1, DPP10, RORB, IGSF21, CLIC4P1, ASXL3, CSRNP3, ATP2B3, DNASE1, CD300A, KCNT1,
GPR158, CABP5, TFDP3, MAGED4, COL22A1, SLC35D3, HLA-DRB7, SIGLEC12, CELF3, NDST3, PHB1P13, CHRNA3, WNT8A, SPATC1, RP5-877J2.1, TAF12, IGHV1OR15-2, COX6CP15, HOOK1, RADIL, DISC1, ADRA2B, RAB12, CNTNAP5, RP11-815J4.7,
TOMM20P4, OR6L1P, FOXJ1, UBE2QL1, RBMXL3, EDDM3CP, CLEC18A, TTL, IGKV3D-15, IBA57, OTULINL, PFN1P1, SP100, RBMX, SHTN1, PLEKHA3, ALG3P1, H3C2, BCL6B, HEY2, FAHD2P1, CSMD3, CCER2, ZMYM2, ZDHHC23,
MARCHF6, RP11-101E5.7, CNTN2, B3GALT5, MYB, LRRTM1, IGSF9B, GPM6A, GLT1D1, CADPS, SPG7, ATP5MC2P3, RP11-56P9.11, CNIH2, POU4F2, SOX6, OR5AP1P, CCK, H2BC27P, SPP2, PHOX2B, OXA1L, ADCY1, RP4-614C10.1, RP11-317B3.2
